Structure: neurohypophysis pars nervosa
Species: Mus musculus
Database: Alliance of Genome Resources curated wild-type expression
Identifier: EMAPA:35595
Parent terms: part of neurohypophysis
Aspect: anatomical structure

Genes expressed here (51):
- Prox1 (prospero homeobox 1): (TS24, RNA in situ) PMID:17117441; (TS24, immunohistochemistry) PMID:17117441
- Grk5 (G protein-coupled receptor kinase 5): (TS28, knock-in reporter)
- Atp1b1 (ATPase, Na+/K+ transporting, beta 1 polypeptide): (TS23, RNA in situ) PMID:21267068
- Capn7 (calpain 7): (TS28, knock-in reporter)
- Adipor2 (adiponectin receptor 2): (TS28, knock-in reporter)
- Pcsk1 (proprotein convertase subtilisin/kexin type 1): (TS28, immunohistochemistry) PMID:8389457
- Fzd1 (frizzled class receptor 1): (TS28, knock-in reporter)
- Ptch2 (patched 2): (TS28, knock-in reporter)
- Cacng4 (calcium channel, voltage-dependent, gamma subunit 4): (TS28, knock-in reporter)
- Gap43 (growth associated protein 43): (TS24, immunohistochemistry) PMID:15182301; (TS26, immunohistochemistry) PMID:15182301; 1 more
- Axl (AXL receptor tyrosine kinase): (TS28, knock-in reporter)
- Rian (RNA imprinted and accumulated in nucleus): (TS23, RNA in situ) PMID:21305344
- Celsr2 (cadherin, EGF LAG seven-pass G-type receptor 2): (TS28, knock-in reporter)
- Slc6a9 (solute carrier family 6 (neurotransmitter transporter, glycine), member 9): (TS28, knock-in reporter)
- Gsk3b (glycogen synthase kinase 3 beta): (TS28, knock-in reporter)
- Fzd6 (frizzled class receptor 6): (TS28, knock-in reporter)
- Ppard (peroxisome proliferator activator receptor delta): (TS28, knock-in reporter)
- Adamts9 (ADAM metallopeptidase with thrombospondin type 1 motif 9): (TS23, RNA in situ) PMID:15939373
- Efemp2 (epidermal growth factor-containing fibulin-like extracellular matrix protein 2): (TS28, knock-in reporter)
- Avp (arginine vasopressin): (TS24, immunohistochemistry) PMID:15182301; (TS22, immunohistochemistry) PMID:15182301; 2 more
- Ptpro (protein tyrosine phosphatase receptor type O): (TS28, knock-in reporter)
- Rgs4 (regulator of G-protein signaling 4): (TS28, knock-in reporter)
- Lmbr1l (limb region 1 like): (TS28, knock-in reporter)
- Kirrel1 (kirre like nephrin family adhesion molecule 1): (TS20, RNA in situ) PMID:22205279
- Mapkapk2 (MAP kinase-activated protein kinase 2): (TS28, knock-in reporter)
- Tbx2 (T-box 2): (TS26, RNA in situ) PMID:23674600
- Sema6c (sema domain, transmembrane domain (TM), and cytoplasmic domain, (semaphorin) 6C): (TS28, knock-in reporter)
- Adgre5 (adhesion G protein-coupled receptor E5): (TS28, knock-in reporter)
- Id1 (inhibitor of DNA binding 1, HLH protein): (TS20, RNA in situ) PMID:7637581
- Gpr19 (G protein-coupled receptor 19): (TS28, knock-in reporter)
- Esrra (estrogen related receptor, alpha): (TS28, knock-in reporter)
- Ppm1f (protein phosphatase 1F (PP2C domain containing)): (TS28, knock-in reporter)
- Grik5 (glutamate receptor, ionotropic, kainate 5 (gamma 2)): (TS28, knock-in reporter)
- Adgrb2 (adhesion G protein-coupled receptor B2): (TS28, knock-in reporter)
- Mtmr1 (myotubularin related protein 1): (TS28, knock-in reporter)
- Acvrl1 (activin A receptor, type II-like 1): (TS28, knock-in reporter)
- Otx2 (orthodenticle homeobox 2): (TS24, immunohistochemistry) PMID:21828248; (TS20, immunohistochemistry) PMID:21828248; 2 more
- Mtmr2 (myotubularin related protein 2): (TS28, knock-in reporter)
- Sstr1 (somatostatin receptor 1): (TS28, knock-in reporter)
- Fzd8 (frizzled class receptor 8): (TS28, knock-in reporter)
- Lats2 (large tumor suppressor 2): (TS28, knock-in reporter)
- Adamts5 (ADAM metallopeptidase with thrombospondin type 1 motif 5): (TS28, knock-in reporter)
- Mmp16 (matrix metallopeptidase 16): (TS28, knock-in reporter)
- Wnt5a (WNT family member 5A): (TS22, immunohistochemistry) PMID:18351662
- Sema5a (sema domain, seven thrombospondin repeats (type 1 and type 1-like), transmembrane domain (TM) and short cytoplasmic domain, (semaphorin) 5A): (TS28, knock-in reporter)
- Gja1 (gap junction protein, alpha 1): (TS24, immunohistochemistry) PMID:7771689; (TS24, RNA in situ) PMID:7771689
- Tgfbr1 (transforming growth factor, beta receptor I): (TS28, knock-in reporter)
- Id2 (inhibitor of DNA binding 2): (TS20, RNA in situ) PMID:7637581
- Fzd2 (frizzled class receptor 2): (TS20, RNA in situ) PMID:11845287
- Ppm1g (protein phosphatase 1G (formerly 2C), magnesium-dependent, gamma isoform): (TS28, knock-in reporter)
- Slc9a6 (solute carrier family 9 (sodium/hydrogen exchanger), member 6): (TS28, knock-in reporter)
